Transcription factor: ZNF18 (zinc finger protein 18)
Species: Homo sapiens
Database: ChEA3 tissue library, cervix
Content: genes co-expressed with the factor in samples of this tissue

Co-expressed genes (300):
CSTF3, RPL31P2, RP11-15J10.1, OR4F17, ZDHHC6, UNC50, TMEM218, NECAP1, PLPP6, CBR4, TRIT1, PDCD2, KLHDC2, ACAD11, NUDCD2, HNRNPLL, GLT8D1, METTL3, ANGPTL5, RP3-435K13.1, ZKSCAN7P1, RP11-603J24.9, ZBTB14, MYL1, PIGC,
NSMCE4A, PACC1, TUBAP4, CYCSP5, RP11-287J9.1, CYB5D1, RP5-837J1.1, ZNF572, SAGE4P, BBS10, RP11-359P18.6, UBA5, RABEP1, NUP107, RP11-797J4.1, ISCU, RP11-192M23.1, ZNF248, PSMG1, SPIN2B, ZNF184, USF1P1, TMEM39A, RMP64, HSPD1P7,
OR7E36P, CRYGS, ACKR4, ANAPC4, ZBTB26, TIA1, TYRP1, RP11-1G11.2, PJVK, ZNF189, MPV17, COX5BP1, POLR1C, POC5, ZNF202, RP11-366M4.11, MED23, RP11-568K15.2, RSAD1, RP11-266L9.4, GFM2, MTNAP1, PREPL, FGFBP3, HMGN1,
SAAL1, ASF1A, RP5-864K19.6, LCN10, WDCP, METAP1D, RANBP6, C1orf216, RP11-113A11.3, MBD4, WDR75, ZFP62, CTD-2110K23.1, ORMDL1, PRR32, RERGL, CZIB, KDELR3, TRMT61B, ADAMTS8, PRPF39, ZKSCAN4, WDR35, SRSF1, NPIPA7,
SLC25A15P4, ZNF300, ZNF510, ACAD8, ALG8, ACAA2, TTC14, NAPB, EPM2A, POLI, TARBP1, PSAT1P2, RPUSD4, SACM1L, CHCHD3P1, PTCD3, STARD7, ADAT2, BSCL2, SETD6, GPR139, LTV1, ATP6V1G2, EIF2B1, EXOSC10,
MLH1, ANAPC5, SMARCAD1, RP3-395C13.1, RP11-111K18.1, POLR2H, DDX5, EME1, SNX13, ATP5F1BP1, RPL17P46, RP11-92C4.4, PRKAB2, PCOLCE2, WRNIP1, CUTC, EIF4E1B, CTA-326K9.1, ZMYM2, ZSCAN9, MAP3K7, NDUFAF4P1, PARP2, ZNF691, SLC25A12,
RPS4XP10, TDRD3, CASD1, RP4-682E18.1, TRMT13, SRPRB, MSANTD4, RP11-476J6.1, DHX15, TMEM126B, FAM219B, PFN4, POGLUT2P1, DNM1L, CTC-575D19.1, RP11-113A11.1, PAN2, CRIP3, RP11-244H3.4, RP5-874C20.6, MTRR, ZNF266, RP11-305L7.5, RP11-116K4.1, FAM76B,
SEC22C, FBXO38, MIOS, RPS15AP9, MLH3, PHB1P4, IPPK, ZSCAN29, GNL3, ZBTB5, PDIK1L, METTL4, CPB2, MSL1, RP1-37N7.5, LZTFL1, ARV1, WNT8B, ERMARD, DDX1, RP11-564D11.3, SF3B1, CH17-258A22.4, FTLP15, DDX10,
CSRP2, RP11-213G2.3, GOLGB1, NTAN1P2, XPA, ZBED5, MTCYBP5, PET117, SLC25A36, ZNF602P, ZNF678, ALG10B, RP11-777F6.3, ZFAND1, FAM185A, SRSF2, PTAR1, ETAA1, TRAJ32, MRPL22P1, CEP120, RNF214, ZFP69, RFC4, GNPAT,
SMYD2, SLC35B4, HEATR1, EXOSC3, SEC61A2, CIAO1, HOXD8, FASTKD1, OSGEP, SUPT20H, OTUD3, LRIG3, PPWD1, ARHGAP21, PTPN4, RP11-467H10.1, USP24, GUF1, CDC7, ZC3H11A, ZNF181, RANBP2, RP11-521C10.1, GTF3C3, KIAA1586,
CCAR1, SLC11A2, SLC25A27, TRIM23, TRAF5, U2SURP, ELL3, DZIP3, RP5-874C20.7, HSPB3, CNST, RRAGB, RP11-307I14.2, RP11-652G5.2, MSANTD2, MRPL15P1, SS18, CTAGE7P, CPNE8, MTX3, CHN1, CRLS1, LRRC46, BUD31P2, MTCP1,
PLEKHA8, NEU3, PRKAR1AP1, FBXO9, HDDC2, STAG3L4, FMNL2, RNPC3, RP11-111H13.1, BANF1P5, RWDD2B, IBTK, AMIGO1, PIGW, PTPDC1, KLHL10, GTF2H2C_2, C6orf120, YARS2, ZBTB33, FASTKD3, TMTC4, NLK, PDE7A, AGGF1
